caspase complex (GO:0008303)
Homo sapiens, miEAA, GO Annotations indirect mature

microRNAs (7):
- hsa-let-7a-5p
- hsa-miR-133a-3p
- hsa-miR-193b-3p
- hsa-miR-26b-5p
- hsa-miR-34a-5p
- hsa-miR-582-5p
- hsa-miR-7-5p
